GO term: regulation of membrane permeability
Species: Mus musculus
Database: Gene Ontology annotations
Description: Any process that modulates the frequency, rate or extent of the passage or uptake of molecules by a membrane.
Identifier: GO:0090559
Parent terms: is a regulation of biological quality
Child terms with annotated genes: regulation of mitochondrial membrane permeability (58); regulation of lysosomal membrane permeability (4); negative regulation of membrane permeability (22); positive regulation of membrane permeability (57)
Aspect: biological process
Evidence codes: IBA biological aspect of ancestor; IDA direct assay; IEA electronic annotation; IMP mutant phenotype; ISO sequence orthology; ISS sequence or structural similarity

Genes annotated directly (9):
- F11r (F11 receptor): involved in, IMP (occurs in intestine) PMID:23885123; IBA; IEA; ISO
- Tjp2 (tight junction protein 2): involved in, ISO
- Mtor (mechanistic target of rapamycin kinase): acts upstream of or within, IMP PMID:25139234
- Apold1 (apolipoprotein L domain containing 1): involved in, IEA; ISO
- Tmigd1 (transmembrane and immunoglobulin domain containing 1): involved in, ISS; IEA; ISO
- Mir874 (microRNA 874): acts upstream of or within, IDA PMID:24462679
- Lbp (lipopolysaccharide binding protein): involved in, ISO
- Cldn3 (claudin 3): involved in, IEA; ISO
- Pdcd6ip (programmed cell death 6 interacting protein): involved in, IMP PMID:27336173

Further genes annotated to more specific terms (94):
- Alkbh7 (alkB homolog 7)
- Zfp13 (zinc finger protein 13)
- Defa7 (defensin, alpha, 7)
- Defa11 (defensin, alpha, 11)
- Stat3 (signal transducer and activator of transcription 3)
- Naif1 (nuclear apoptosis inducing factor 1)
- Slc25a31 (solute carrier family 25 (mitochondrial carrier; adenine nucleotide translocator), member 31)
- Defa2 (defensin, alpha, 2)
- Defa40 (defensin, alpha, 40)
- Siva1 (SIVA1, apoptosis-inducing factor)
- Defa5 (defensin, alpha, 5)
- Gimap5 (GTPase, IMAP family member 5)
- Camk2a (calcium/calmodulin-dependent protein kinase II alpha)
- Gimap3 (GTPase, IMAP family member 3)
- Slc25a5 (solute carrier family 25 (mitochondrial carrier, adenine nucleotide translocator), member 5)
- Heg1 (heart development protein with EGF-like domains 1)
- Laptm5 (lysosomal-associated protein transmembrane 5)
- Dynlt1b (dynein light chain Tctex-type 1B)
- Bcl2 (B cell leukemia/lymphoma 2)
- Rhot1 (ras homolog family member T1)
- Hspa8 (heat shock protein family A (Hsp70) member 8)
- Ier3 (immediate early response 3)
- Them4 (thioesterase superfamily member 4)
- Ppif (peptidylprolyl isomerase F (cyclophilin F))
- Gclc (glutamate-cysteine ligase, catalytic subunit)
- Defa14 (defensin, alpha, 14)
- Slc25a4 (solute carrier family 25 (mitochondrial carrier, adenine nucleotide translocator), member 4)
- Atp5if1 (ATP synthase inhibitory factor subunit 1)
- Lrrk2 (leucine-rich repeat kinase 2)
- Defa15 (defensin, alpha, 15)
- Fxn (frataxin)
- Fzd9 (frizzled class receptor 9)
- Tmem14a (transmembrane protein 14A)
- Slc9a1 (solute carrier family 9 (sodium/hydrogen exchanger), member 1)
- Hk2 (hexokinase 2)
- Nol3 (nucleolar protein 3 (apoptosis repressor with CARD domain))
- Ckmt1 (creatine kinase, mitochondrial 1, ubiquitous)
- Defa23 (defensin, alpha, 23)
- Bad (BCL2-associated agonist of cell death)
- Hspa1a (heat shock protein family A (Hsp70) member 1A)
- Mpv17l (Mpv17 transgene, kidney disease mutant-like)
- Bcl2l11 (BCL2 like 11)
- Cnp (2',3'-cyclic nucleotide 3' phosphodiesterase)
- Bnip3 (BCL2/adenovirus E1B interacting protein 3)
- Pmaip1 (phorbol-12-myristate-13-acetate-induced protein 1)
- Defa17 (defensin, alpha, 17)
- Acaa2 (acetyl-CoA acyltransferase 2)
- Hip1r (huntingtin interacting protein 1 related)
- Laptm4a (lysosomal-associated protein transmembrane 4A)
- Slc35f6 (solute carrier family 35, member F6)
- Defa27 (defensin, alpha, 27)
- Bcl2l2 (BCL2-like 2)
- Mtch2 (mitochondrial carrier 2)
- Defa30 (defensin, alpha, 30)
- Atf2 (activating transcription factor 2)
- Defa31 (defensin, alpha, 31)
- Erbb3 (erb-b2 receptor tyrosine kinase 3)
- Defa1 (defensin, alpha 1)
- Defa13 (defensin, alpha, 13)
- Rhot2 (ras homolog family member T2)
- Nrg1 (neuregulin 1)
- Defa26 (defensin, alpha, 26)
- Erbb2 (erb-b2 receptor tyrosine kinase 2)
- Laptm4b (lysosomal-associated protein transmembrane 4B)
- Bcl2l1 (BCL2-like 1)
- Defa28 (defensin, alpha, 28)
- Defa3 (defensin, alpha, 3)
- Cldnd1 (claudin domain containing 1)
- Bloc1s2 (biogenesis of lysosomal organelles complex-1, subunit 2)
- Defa9 (defensin, alpha, 9)
- Jam3 (junction adhesion molecule 3)
- Mul1 (mitochondrial ubiquitin ligase activator of NFKB 1)
- Mylk3 (myosin light chain kinase 3)
- Stpg1 (sperm tail PG rich repeat containing 1)
- Defa16 (defensin, alpha, 16)
- Defa25 (defensin, alpha, 25)
- Defa24 (defensin, alpha, 24)
- Defa8 (defensin, alpha, 8)
- Bnip3l (BCL2/adenovirus E1B interacting protein 3-like)
- Defa10 (defensin, alpha, 10)
- Gsk3a (glycogen synthase kinase 3 alpha)
- Rasip1 (Ras interacting protein 1)
- Tmem102 (transmembrane protein 102)
- Bak1 (BCL2-antagonist/killer 1)
- Bax (BCL2-associated X protein)
- Eya2 (EYA transcriptional coactivator and phosphatase 2)
- Bok (BCL2-related ovarian killer)
- Trp53 (transformation related protein 53)
- Ppm1k (protein phosphatase 1K (PP2C domain containing))
- Defa34 (defensin, alpha, 34)
- Vdac2 (voltage-dependent anion channel 2)
- Spg7 (SPG7, paraplegin matrix AAA peptidase subunit)
- Gsk3b (glycogen synthase kinase 3 beta)
- Bid (BH3 interacting domain death agonist)
